Organism: Homo sapiens
Source: Harmonizome dataset GeneRIF Biological Term Annotations
Set type: biological term
Association: gene-biological term associations from literature-supported statements describing functions of genes
Measurement: association by literature curation

Genes (244):
MMP1, FOXO1, CITED2, MED1, KLF4, TCF3, PIN1, PLA2G4A, MAML1, H6PD, NFYC, S100A6, PSMD10, RUVBL1, FOSL1, NUTM1, CNMD, NCOR1, MRTFA, FHL3, CNR1, GRIN2B, ZBTB16, HIPK2, MAPK14,
ATF5, TGS1, TNFRSF10B, PCNA, E2F1, GRIN3A, ZEB2, NR1H4, PPARG, NFKB1, CTBP1, TCF15, SKP2, CBFB, MDM4, SMAD7, MIR20A, NR0B2, EGR1, RUNX3, FOS, ZNF804A, RELA, DDX5, RAPGEF3,
MEF2C, COL1A2, SLC6A3, USF2, SPI1, IL12B, NUPR1, CCNB1, MYC, ETS1, PTGER2, YBX1, AR, PTTG1, TET2, ABL1, SIRT1, BRAF, CYP19A1, CXCL8, ATG7, GATA2, BRMS1, CDKN2B, ELK1,
RARB, ESR2, RBPJ, EP300, NOTCH1, PAX8, TAF5L, ABCB1, ATG5, PTGS2, CCNB2, MIR200C, HIF1AN, DLC1, CDKN1A, GRIN2A, COPS2, VCAM1, CYBB, POLB, TBP, PAX2, CDKN2A, BRD4, APEX1,
PTGER4, TRIM22, HDAC6, NPM3, RHOB, PRKCD, DRD4, NR3C1, NR4A1, MIR26A1, AKT1, SENP3, TNF, PRPS1, IL1B, CEBPD, ATR, CHUK, SATB1, FOXP3, SOX2, RARA, KAT2B, TCF7L2, CREB1,
NFYA, CREBBP, CRTC2, YY1, MAX, SNAI1P1, THBD, RALBP1, ATG12, SKI, MYBBP1A, HDAC1, ZEB1, CEBPE, DBH, EHF, MAPK3, ATM, RXRA, SIRT2, SMARCD3, IL6, PGR, DUSP1, IGFBP6,
TCEA1, IGFBP1, MAPK1, COMT, ERBB2, CCND1, MIR26A2, CDC25B, EPO, CDH1, FEN1, BRCA1, HDAC4, ESR1, DEK, MAPK8, CHRNE, GTF3C1, TGFB1, NBN, HIF1A, PPARA, NFE2L2, IKBKB, MDM2,
STAT3, HDAC3, TP53, FBXO3, PRKCQ, SOX9, TP73, FUS, IRAK1, KAT2A, SP1, SUMO1, ELF3, MIR192, HDAC7, HDAC5, RASSF2, MIR146A, IER5, XRCC6, MAGEA11, RAD51, DNA2, USF1, MXI1,
IL32, XBP1, SENP1, MIR141, CEBPB, TNFRSF1A, PML, SKIL, AUTS2, DISC1, FN1, SLC2A2, PARP1, MIR132, AHR, HTT, TP63, CRTC1, KRT16, MIR142, ING2, IVL, KLF5, IL17A, TNP2,
ETV1, GABPA, RUNX1, CTNNB1, TOPBP1, PPARD, APOE, PAX5, JUN, PLAGL1, DRD2, DRD3, NPM1, ETV4, RUNX1T1, ATF4, IL5, SGK1, NFYB

Gene list: p300
